GO term: helper T cell enhancement of adaptive immune response
Species: Mus musculus
Database: Gene Ontology annotations
Description: Positive regulation of an adaptive immune response mediated via cytokine production by helper T cell.
Identifier: GO:0035397
Synonyms: provision of T cell help
Parent terms: is a positive regulation of adaptive immune response based on somatic recombination of immune receptors built from immunoglobulin superfamily domains
Aspect: biological process
Evidence codes: IBA biological aspect of ancestor; IMP mutant phenotype

Genes annotated directly (1):
- Cd4 (CD4 antigen): involved in, IMP PMID:1832488; IBA
